GO term: activin receptor binding
Species: Rattus norvegicus
Database: Gene Ontology annotations
Description: Binding to an activin receptor.
Identifier: GO:0070697
Parent terms: is a transmembrane receptor protein serine/threonine kinase binding
Child terms with annotated genes: type I activin receptor binding (3); type II activin receptor binding (3)
Aspect: molecular function
Evidence codes: IBA biological aspect of ancestor; IEA electronic annotation; ISO sequence orthology

Genes annotated directly (6):
- Magi2 (membrane associated guanylate kinase, WW and PDZ domain containing 2): enables, ISO
- Fkbp1a (FKBP prolyl isomerase 1A): enables, ISO
- Smad7 (SMAD family member 7): enables, ISO
- Cripto (cripto, EGF-CFC family member): enables, IBA; IEA
- Smurf1 (SMAD specific E3 ubiquitin protein ligase 1): enables, IEA; ISO
- Cfc1 (cryptic, EGF-CFC family member 1): enables, IBA; IEA; ISO

Further genes annotated to more specific terms (4):
- Synj2bp (synaptojanin 2 binding protein)
- Inhba (inhibin subunit beta A)
- Nodal (nodal growth differentiation factor)
- Smad6 (SMAD family member 6)
